# hidradenoma

Organism: Homo sapiens
Source: Harmonizome dataset DISEASES Text-mining Gene-Disease Association Evidence Scores
Set type: disease
Association: gene-disease associations from automated text-mining of biomedical literature
Measurement: association by text-mining

Genes (57):
PIP, MAML2, CRTC1, CLEC2A, S100A6, ANXA11, SGTA, SH3GL1, ANXA6, POU5F1B, AZGP1, DCD, KRT15, PAEP, KITLG, POU5F1, NANOG, UBA52, KRT10, KRT5, FOXO4, CYLD, MUC5B, FUT4, NOTCH1,
FGF4, GP5, DES, WDFY2, AR, PAX8, PGR, KRT7, ESR1, ERBB2, ANXA2, GPC3, VIM, CA9, TP53, PTGER4, PAX2, CDX2, EWSR1, TNC, TG, NES, MUC2, CDH1, PDPN,
H3-7, H3-3A, H3-3B, NHS, GAPDH, CREB1, LYZ
